PRKX
Homo sapiens, miEAA, miRTarBase mature

microRNAs (64):
hsa-miR-105-5p hsa-miR-1182 hsa-miR-1200 hsa-miR-129-5p hsa-miR-1297 hsa-miR-197-3p hsa-miR-1976 hsa-miR-203a-5p hsa-miR-26a-5p hsa-miR-26b-5p hsa-miR-3159 hsa-miR-3184-3p hsa-miR-329-3p hsa-miR-362-3p hsa-miR-3672 hsa-miR-374a-5p hsa-miR-374b-5p hsa-miR-375-3p hsa-miR-3941 hsa-miR-3978 hsa-miR-412-3p hsa-miR-4258 hsa-miR-4279 hsa-miR-4324 hsa-miR-4329
hsa-miR-4465 hsa-miR-452-3p hsa-miR-4520-2-3p hsa-miR-4520-3p hsa-miR-4529-3p hsa-miR-4676-5p hsa-miR-4686 hsa-miR-4701-5p hsa-miR-4707-3p hsa-miR-4722-3p hsa-miR-4740-3p hsa-miR-4798-3p hsa-miR-487a-5p hsa-miR-487b-5p hsa-miR-515-3p hsa-miR-544b hsa-miR-552-3p hsa-miR-5689 hsa-miR-5700 hsa-miR-575 hsa-miR-586 hsa-miR-603 hsa-miR-6504-3p hsa-miR-6727-3p hsa-miR-6747-3p
hsa-miR-6754-3p hsa-miR-6767-3p hsa-miR-6768-5p hsa-miR-6778-3p hsa-miR-6858-3p hsa-miR-6864-3p hsa-miR-6869-5p hsa-miR-6870-3p hsa-miR-7151-3p hsa-miR-764 hsa-miR-7850-5p hsa-miR-7853-5p hsa-miR-8485 hsa-miR-873-3p
